SNU1079 BILIARY TRACT TenPx42
Homo sapiens, Enrichr library CCLE Proteomics 2020

Set type: proteins with high abundance in a cell line or tissue by mass spectrometry
Resource: https://portals.broadinstitute.org/ccle

Genes (433):
KLHL7, AGT, PMP2, SYMPK, TARS2, MARK3, TMEM209, NAGPA, RALA, GATM, PCDHGB3, EXT1, G6PC3, SUPV3L1, ABCC1, ERAL1, TCTN2, COL18A1, CERS2, ACBD4, TRUB2, TRAM1, MTPAP, ATP2A2, COL1A1,
LRRC7, MAB21L4, NBEA, UGT1A6, PANX2, MTERF3, HOGA1, SULT1C2, CREB5, VARS2, PXMP2, ABHD12, NPC1, ACTN1, SPATA20, COX15, MYRF, MLH1, FUCA2, ARMC10, SLC25A14, SMARCA5, LAMP5, PMPCA, IARS2,
CADM4, SPECC1, DHX58, BAG5, PLCD3, PEX16, WDR3, SYTL2, RAB4A, PSG9, MICU1, WDR89, DLG2, FASTKD3, PRDX3, SHISA4, RASAL2, API5, NKRF, EVI2A, PLXNA4, NLRX1, FLRT2, SLC25A5, NOL11,
CLASP1, MOSPD1, EARS2, PRORP, HLTF, SUCO, COX20, PAK1IP1, RAB1A, SNRPE, PPRC1, RAI14, ILF2, SLC6A6, MRM1, NPC2, NLE1, PRXL2A, CHD3, STARD9, ACADSB, FASTKD5, KIDINS220, UGT1A3, PFKFB3,
UXS1, ELAC2, WDR11, GALNT10, GULP1, RPA1, SULT1A1, HNRNPLL, TBP, SLAMF7, MARCHF5, SLC39A1, PCGF1, POP4, DDX56, POMT2, CSNK2B, KIRREL1, SCO1, MGRN1, DCHS2, BICC1, ZNF536, CDH16, TVP23C,
MRPS10, NADK2, SPTBN1, HAVCR1, PMPCB, ACAD10, TRMT1L, RASA1, ATF7IP2, MBTD1, ACADS, CAPN5, URB2, SLC25A18, MED31, ACOT2, STEAP3, TPST2, NADSYN1, CDC42BPB, TRIM13, SLC39A10, TP53BP2, MYO19, CCDC80,
MT-CO2, ACTB, DYNLT1, ACADVL, RALB, CRACDL, OGDHL, HARS2, PADI3, TUFT1, LPCAT1, MPZL1, RASSF8, ETFBKMT, LRTM3, LRPPRC, ACVR1, PARL, PLD2, POGLUT2, INPP5K, NLN, VSIG2, VWA8, AFF3,
LIF, SLC29A1, FOLR1, ACLY, COX7A2L, FAM111A, SDHAF2, C1S, ACBD5, QTRT2, NOA1, ADAM15, LRWD1, IGSF3, SLC7A6, PALS2, DNAH1, PPP1CC, FAM184B, PTPN13, TM2D1, MTARC1, ABCB10, LYRM4, TGFB2,
PPP1R9A, JMJD6, TAFAZZIN, COX7C, RNFT2, PGK2, PDZD8, RAB11FIP1, SDHA, COX7B, MMP15, RPP38, GNPAT, POLR3C, CLMN, PWP2, TMEM106B, MICU2, DHX33, GPC6, SENP3, VLDLR, TFB2M, RNLS, TMEM14C,
TYSND1, OSBPL3, KRIT1, TBL3, MELK, PLA2G15, RNF121, BCKDK, SFT2D2, FREM1, PTP4A1, TMEM231, MIOS, ALKBH1, RAB5C, LNP, CRNKL1, BMP1, EIF4A3, MRPS35, PBXIP1, COA1, AGPS, DICER1, PRMT2,
SRCIN1, IFT140, LFNG, NDUFAF7, COG5, PSG1, COL2A1, PUS7, D2HGDH, PGM2L1, EMG1, DHCR7, PVR, JAK1, TAOK1, ABCC4, AP2B1, LNPEP, GNG12, NARS2, RBMY1B, TYW1, SLC5A6, OSBPL8, MGST3,
SUCLG2, PRG2, CLTC, MED27, VRK2, ANAPC4, SORT1, ZFYVE27, TEX10, GDAP1, KLHDC8B, CGNL1, GLS2, ALCAM, TRAP1, B9D2, THNSL1, TOGARAM1, ABCA3, LPGAT1, ATP5F1C, FABP4, TRIM27, RHOT1, PPP1CB,
WDR36, KDM5B, ANGEL2, PDE6C, RETREG2, MYO10, ABCB8, MAGEB4, C1QBP, GDAP2, TEFM, PTTG1IP, SOX11, NLRC5, BCAT2, ASPH, CDK13, ACTL8, ABCB4, CNEP1R1, SLC16A7, MRS2, ADCK1, LENG8, PLBD2,
LBR, TLCD3A, ALDH5A1, FER1L5, ANO6, PACC1, ETFB, FASTKD4, LRRN4, TPM1, POLRMT, RUSC2, PTCD3, SYNE1, ZBTB41, POP5, B4GALT4, WARS2, PSME3, PHLDB1, ADGRG6, STXBP4, NDUFAF8, NATD1, BRCC3,
MAOB, TCTN1, WDR59, PSEN2, ABCB1, FASTKD2, CLN3, SREBF2, SLC39A6, DUS2, COX4I1, DAP3, GNA13, EPDR1, OGDH, WDR24, COQ9, FEZ1, AP2A1, ABCA10, LACTB2, NME6, XDH, DHX9, ELF3,
MYH7, SPTLC2, MIPEP, SPTAN1, TRIM56, OTC, DPY19L1, WDR75, STX18, XRN2, ERGIC3, NSUN4, DCDC2, CPD, CPNE7, NR2F6, TMED4, EPHB2, PADI1, NOTCH2, MYCN, ADAR, CNNM3, TM7SF3, EMC6,
RSPRY1, ITGB1BP1, OXNAD1, NAGLU, IL17RC, ADAM17, MPRIP, PITRM1, GNPTAB, DYNLL2, MT-CO1, GFM1, TSKU, PHACTR3, COA3, ROR1, NEMP2, ZNF185, TOMM5, PDK2, SUGCT, FARP2, COL13A1, SERPINB7, RPP40,
SLC26A11, SUGP2, GUSB, LCLAT1, IL15RA, ERBIN, ECH1, NIPSNAP2
